Organism: Schizosaccharomyces pombe
Source: Gene Ontology annotations
Aspect: molecular function
Evidence codes: IBA biological aspect of ancestor; IEA electronic annotation

Genes annotated directly (3):
- bud23 (S-adenosylmethionine-dependent methyltransferase): enables, IEA; IBA
- mrm1 (ribose methyltransferase): enables, IBA
- spb1: enables, IBA

GO term: rRNA (guanine) methyltransferase activity
Catalysis of the reaction: S-adenosyl-L-methionine + rRNA = S-adenosyl-L-homocysteine + rRNA containing methylguanine.
Identifier: GO:0016435
Parent terms: is a rRNA methyltransferase activity
Child terms with annotated genes: rRNA (guanine-N1-)-methyltransferase activity (1); rRNA (guanosine-2'-O-ribose)-methyltransferase activity (1); rRNA (guanine-N7-)-methyltransferase activity (1)
